# LUBAC complex

Organism: Danio rerio
Source: Gene Ontology annotations
Aspect: cellular component
Evidence codes: IBA biological aspect of ancestor; IEA electronic annotation; ISS sequence or structural similarity

A ubiquitin ligase complex that catalyzes linear head-to-tail polyubiquitin conjugation on its targets. In human the complex consists of RBCK1, RNF31 and SHARPIN, and has an MW of approximately 600 kDa, suggesting a heteromultimeric assembly of its subunits. LUBAC stands for Linear Ubiquitin Chain Assembly Complex.

Genes annotated directly (4):
- rnf31 (ring finger protein 31): part of, IEA
- sharpin (SHANK-associated RH domain interacting protein): part of, IBA
- shrprbck1r (sharpin and rbck1 related): part of, ISS; IBA
- si:dkey-181m9.8 (si:dkey-181m9.8): part of, IEA

Identifier: GO:0071797
Parent terms: is a ubiquitin ligase complex
